Organism: Caenorhabditis elegans
Source: Alliance of Genome Resources curated wild-type expression (part 12 of 18)
Further genes annotated only to more specific terms: 1231

Genes expressed here, continued:
- grl-4: (L4 larva Ce, in situ reporter) PMID:17076889; (L3 larva Ce, in situ reporter) PMID:17076889; 5 more
- mgrn-1: (larva Ce, in situ reporter) PMID:15338614; (Nematoda Life Stage, in situ reporter) PMID:24785082; 1 more
- lst-4: (embryo Ce, in situ reporter) PMID:23696751; (embryo Ce, in situ reporter) PMID:21148288; 4 more
- acr-14: (embryo Ce, in situ reporter) PMID:17612406; (larva Ce, in situ reporter) PMID:17612406; 1 more
- alp-1: (Nematoda Life Stage, immunohistochemistry) PMID:19261811; (elongating embryo Ce, in situ reporter) PMID:16278882; 14 more
- parg-2: (Nematoda Life Stage, in situ reporter) PMID:17188026
- nhr-51: (fully-elongated embryo Ce, in situ reporter) PMID:17244357; (L3 larva Ce, in situ reporter) PMID:17244357; 4 more
- tmed-4: (adult Ce, in situ reporter) PMID:15338614; (larva Ce, in situ reporter) PMID:15338614
- nhr-100: (Nematoda Life Stage, in situ reporter) PMID:22901814
- haps-1 (Essential protein Yae1 N-terminal domain-containing protein): (adult Ce, RNA in situ) PMID:16854972
- T04C9.1: (adult Ce, in situ reporter) PMID:15338614; (larva Ce, in situ reporter) PMID:15338614
- Y6B3B.1: (L4 larva Ce, in situ reporter) PMID:11997343; (L3 larva Ce, in situ reporter) PMID:11997343; 3 more
- top-3A (DNA topoisomerase 3): (comma embryo Ce, RNA in situ) PMID:10756204; (bean embryo Ce, RNA in situ) PMID:10756204; 3 more
- ift-20: (Nematoda Life Stage, in situ reporter) PMID:27508411; (Nematoda Life Stage, in situ reporter) PMID:17314406; 2 more
- gmeb-2: (L3 larva Ce, in situ reporter) PMID:11997343; (L2 larva Ce, in situ reporter) PMID:11997343; 4 more
- tent-5: (larva Ce, in situ reporter) PMID:15338614; (adult Ce, in situ reporter) PMID:15338614
- nhr-72 (Nuclear receptor domain-containing protein): (all stages Ce, in situ reporter) PMID:10545240
- tbx-35: (adult Ce, in situ reporter) PMID:17244357; (blastula embryo Ce, in situ reporter) PMID:15581881
- ifa-1: (embryo Ce, in situ reporter) PMID:14529618; (adult Ce, in situ reporter) PMID:14529618; 5 more
- tbx-38: (blastula embryo Ce, in situ reporter) PMID:17244357; (adult Ce, in situ reporter) PMID:17244357
- Y44A6D.3: (Nematoda Life Stage, in situ reporter) PMID:15574824
- nhr-111: (larva Ce, in situ reporter) PMID:22690911; (Nematoda Life Stage, in situ reporter) PMID:22901814; 1 more
- T05C3.2: (L4 larva Ce, in situ reporter) PMID:11997343; (adult Ce, in situ reporter) PMID:11997343; 1 more
- arcp-1: (Nematoda Life Stage, in situ reporter) PMID:31757604
- spt-5: (Nematoda Life Stage, in situ reporter) PMID:23903194; (larva Ce, in situ reporter) PMID:15338614; 1 more
- seu-1: (Nematoda Life Stage, in situ reporter) PMID:17716643
- pes-4: (L1 larva Ce, in situ reporter) PMID:8364222; (L3 larva Ce, in situ reporter) PMID:8364222; 3 more
- T26E3.6: (Nematoda Life Stage, in situ reporter) PMID:19528325
- msp-78: (Nematoda Life Stage, immunohistochemistry) PMID:15975936
- C17G10.1: (adult Ce, in situ reporter) PMID:15338614; (adult Ce, in situ reporter) PMID:11997343; 5 more
- C11D2.4: (adult Ce, in situ reporter) PMID:15338614; (larva Ce, in situ reporter) PMID:15338614
- myo-5: (larva Ce, in situ reporter) PMID:15338614; (adult Ce, in situ reporter) PMID:15338614
- dylt-2 (Tctex1 domain-containing protein 2): (Nematoda Life Stage, in situ reporter) PMID:15790967; (larva Ce, in situ reporter) PMID:15338614; 1 more
- tomm-20: (Nematoda Life Stage, in situ reporter) PMID:29358705
- mir-265 (ncRNA): (L1 larva Ce, RT-PCR) PMID:23599497; (embryo Ce, RT-PCR) PMID:23599497; 8 more
- flwr-1: (L4 larva Ce, in situ reporter) PMID:17244357; (adult Ce, in situ reporter) PMID:17244357; 4 more
- catp-6: (Nematoda Life Stage, in situ reporter) PMID:29547664; (Nematoda Life Stage, expression assay) PMID:29547664; 1 more
- pept-3: (Nematoda Life Stage, in situ reporter) PMID:10734106; (postembryonic Ce, in situ reporter) PMID:10734106
- mir-82: (L1 larva Ce, RT-PCR) PMID:23599497; (L4 larva Ce, northern) PMID:12672692; 18 more
- jhdm-1: (adult Ce, in situ reporter) PMID:15338614; (larva Ce, in situ reporter) PMID:15338614
- F08F3.6: (adult Ce, RNA in situ) PMID:16854972
- grl-5 (Ground-like domain-containing protein): (L1 larva Ce, in situ reporter) PMID:17076889; (Nematoda Life Stage, in situ reporter) PMID:33872306; 1 more
- klp-13: (adult Ce, in situ reporter) PMID:15338614; (larva Ce, in situ reporter) PMID:15338614
- ifd-2: (bean embryo Ce, immunohistochemistry) PMID:15540462; (L4 larva Ce, immunohistochemistry) PMID:15540462; 11 more
- F35A5.8: (larva Ce, in situ reporter) PMID:15338614; (adult Ce, in situ reporter) PMID:15338614
- gsk-3: (L4 larva Ce, RT-PCR) PMID:38483903; (Nematoda Life Stage, expression assay) PMID:29348144; 1 more
- mrp-2: (adult Ce, in situ reporter) PMID:15338614; (larva Ce, in situ reporter) PMID:15338614
- glb-10: (Nematoda Life Stage, in situ reporter) PMID:21611156; (Nematoda Life Stage, in situ reporter) PMID:16049479
- mec-1: (Nematoda Life Stage, in situ reporter) PMID:15572111
- nhr-102: (embryo Ce, in situ reporter) PMID:17244357
- nol-53: (Nematoda Life Stage, in situ reporter) PMID:21611156
- acs-7: (Nematoda Life Stage, in situ reporter) PMID:29863473
- ger-1: (adult Ce, RT-PCR) PMID:16650000; (L3 larva Ce, RT-PCR) PMID:16650000; 9 more
- che-13 (Intraflagellar transport protein che-13): (Nematoda Life Stage, in situ reporter) PMID:12651157
- srt-7: (larva Ce, in situ reporter) PMID:15338614
- avr-15: (adult Ce, in situ reporter) PMID:9312045
- C45G9.11: (larva Ce, in situ reporter) PMID:15338614; (adult Ce, in situ reporter) PMID:15338614
- F55B11.4: (Nematoda Life Stage, in situ reporter) PMID:22901814
- rpl-23: (larva Ce, in situ reporter) PMID:15338614; (adult Ce, in situ reporter) PMID:15338614
- psme-4: (adult Ce, in situ reporter) PMID:15338614; (larva Ce, in situ reporter) PMID:15338614
- flp-19: (Nematoda Life Stage, immunohistochemistry) PMID:12657671
- unc-32: (blastula embryo Ce, RNA in situ) PMID:11110798; (2-fold embryo Ce, in situ reporter) PMID:7581455; 16 more
- nmat-2: (Nematoda Life Stage, in situ reporter) PMID:23300463
- mzt-1: (Nematoda Life Stage, expression assay) PMID:30080857; (all stages Ce, expression assay) PMID:30080857
- mir-87: (L2 larva Ce, RT-PCR) PMID:23599497; (L1 larva Ce, northern) PMID:12672692; 10 more
- guk-1: (Nematoda Life Stage, in situ reporter) PMID:20442418
- chd-1: (Nematoda Life Stage, expression assay) PMID:35377871
- tmc-2: (Nematoda Life Stage, in situ reporter) PMID:32550350
- C04F12.8: (Nematoda Life Stage, in situ reporter) PMID:21611156
- aco-1: (L3 larva Ce, in situ reporter) PMID:11997343; (adult Ce, in situ reporter) PMID:12438312; 8 more
- ced-10: (all stages Ce, in situ reporter) PMID:11714673; (enclosing embryo Ce, in situ reporter) PMID:17227344; 15 more
- C08G9.2 (uncharacterized protein): (fully-elongated embryo Ce, in situ reporter) PMID:17244357; (adult Ce, in situ reporter) PMID:17244357; 4 more
- srb-10: (adult Ce, in situ reporter) PMID:15338614; (larva Ce, in situ reporter) PMID:15338614
- nas-31 (Zinc metalloproteinase nas-31): (adult Ce, in situ reporter) PMID:15338614; (larva Ce, in situ reporter) PMID:15338614
- akap-1: (L3 larva Ce, RNA in situ) PMID:16854972; (L4 larva Ce, RNA in situ) PMID:16854972; 4 more
- unc-6: (adult Ce, in situ reporter) PMID:15338614; (Nematoda Life Stage, in situ reporter) PMID:19098902; 1 more
- D2096.6: (3-fold embryo Ce, in situ reporter) PMID:23595631; (1.5-fold embryo Ce, in situ reporter) PMID:23595631; 4 more
- atg-9: (Nematoda Life Stage, in situ reporter) PMID:35349396; (Nematoda Life Stage, expression assay) PMID:34799570; 2 more
- rps-29: (adult Ce, in situ reporter) PMID:15338614; (larva Ce, in situ reporter) PMID:15338614
- Y82E9BR.14 (Glycolipid transfer protein domain-containing protein): (adult Ce, in situ reporter) PMID:15338614; (larva Ce, in situ reporter) PMID:15338614
- mir-45: (L2 larva Ce, in situ reporter) PMID:18981266; (proliferating embryo Ce, in situ reporter) PMID:18981266; 18 more
- tkr-1 (putative G-protein coupled receptor tkr-1): (L4 larva Ce, in situ reporter) PMID:7581455; (L3 larva Ce, in situ reporter) PMID:7581455
- mir-66: (L2 larva Ce, RT-PCR) PMID:23599497; (L3 larva Ce, northern) PMID:12672692; 10 more
- msh-5: (Nematoda Life Stage, immunohistochemistry) PMID:22464324
- eat-2: (Nematoda Life Stage, in situ reporter) PMID:15020415
- srxa-15: (larva Ce, in situ reporter) PMID:15338614; (adult Ce, in situ reporter) PMID:15338614
- lin-10: (Nematoda Life Stage, in situ reporter) PMID:17115039; (adult Ce, in situ reporter) PMID:15338614; 8 more
- srb-5: (adult Ce, in situ reporter) PMID:15338614; (larva Ce, in situ reporter) PMID:15338614
- rpn-10: (Nematoda Life Stage, in situ reporter) PMID:26828939
- maco-1: (L1 larva Ce, in situ reporter) PMID:21437263; (Nematoda Life Stage, immunohistochemistry) PMID:21437263; 7 more
- uaf-2 (RNA-binding protein;Splicing factor U2AF 35 kDa subunit): (adult Ce, in situ reporter) PMID:15338614; (larva Ce, in situ reporter) PMID:15338614
- sptf-3: (L2 larva Ce, in situ reporter) PMID:17244357; (L2 larva Ce, in situ reporter) PMID:16777607; 14 more
- pals-26: (larva Ce, in situ reporter) PMID:15338614; (adult Ce, in situ reporter) PMID:15338614
- htp-2: (Nematoda Life Stage, in situ reporter) PMID:29483514
- unc-3: (fully-elongated embryo Ce, immunohistochemistry) PMID:9502737; (Nematoda Life Stage, expression assay) PMID:31902393; 3 more
- kin-31: (adult Ce, in situ reporter) PMID:11997343; (L1 larva Ce, in situ reporter) PMID:11997343; 5 more
- pfas-1: (adult Ce, in situ reporter) PMID:11997343; (L3 larva Ce, in situ reporter) PMID:11997343; 3 more
- twf-2: (adult Ce, in situ reporter) PMID:15338614; (larva Ce, in situ reporter) PMID:15338614
- atfs-1: (Nematoda Life Stage, in situ reporter) PMID:20188671
- F53E10.1: (larva Ce, in situ reporter) PMID:15338614; (adult Ce, in situ reporter) PMID:15338614
- ccch-2: (adult Ce, in situ reporter) PMID:17244357; (L4 larva Ce, in situ reporter) PMID:17244357; 4 more
- T09F3.2: (larva Ce, in situ reporter) PMID:15338614; (adult Ce, in situ reporter) PMID:15338614
- aptf-3: (elongating embryo Ce, in situ reporter) PMID:17244357; (L4 larva Ce, in situ reporter) PMID:17244357; 5 more
- iff-2: (adult Ce, in situ reporter) PMID:11997343; (embryo Ce, in situ reporter) PMID:11997343; 13 more
- gst-10: (adult Ce, in situ reporter) PMID:15338614; (larva Ce, in situ reporter) PMID:15338614
- mom-2: (embryo Ce, in situ reporter) PMID:32156756; (embryo Ce, in situ reporter) PMID:16930586; 9 more
- F42A10.6: (adult Ce, in situ reporter) PMID:15338614; (larva Ce, in situ reporter) PMID:15338614
- kbp-1: (Nematoda Life Stage, immunohistochemistry) PMID:15371340; (Nematoda Life Stage, in situ reporter) PMID:15371340
- ccb-1: (adult Ce, in situ reporter) PMID:15338614; (larva Ce, in situ reporter) PMID:15338614
- tfg-1: (Nematoda Life Stage, immunohistochemistry) PMID:18635357; (Nematoda Life Stage, immunohistochemistry) PMID:21478858; 1 more
- lin-36 (Protein lin-36): (all stages Ce, in situ reporter) PMID:10393123; (Nematoda Life Stage, in situ reporter) PMID:10393123
- pinn-4: (L3 larva Ce, in situ reporter) PMID:11997343; (adult Ce, in situ reporter) PMID:11997343; 7 more
- arp-1: (Nematoda Life Stage, in situ reporter) PMID:18187449
- daz-1: (L3 larva Ce, immunohistochemistry) PMID:15572146; (L2 larva Ce, RNA in situ); 12 more
- inx-14: (adult Ce, in situ reporter) PMID:19621339; (Nematoda Life Stage, immunohistochemistry) PMID:25195067; 1 more
- nex-3: (L2 larva Ce, RT-PCR) PMID:17169974; (L4 larva Ce, RT-PCR) PMID:17169974; 4 more
- zoo-1 (Tight junction protein ZO-1): (Nematoda Life Stage, immunohistochemistry) PMID:18718757
- spl-2: (Nematoda Life Stage, in situ reporter) PMID:23223309
- E02H1.6: (Nematoda Life Stage, in situ reporter) PMID:16781712
- lec-10: (Nematoda Life Stage, in situ reporter) PMID:21115491; (Nematoda Life Stage, immunohistochemistry) PMID:21115491
- msi-1: (Nematoda Life Stage, in situ reporter) PMID:11122376
- frm-8: (adult Ce, in situ reporter) PMID:15338614; (larva Ce, in situ reporter) PMID:15338614
- ceh-24: (L1 larva Ce, in situ reporter) PMID:17244357; (fully-elongated embryo Ce, RNA in situ) PMID:9425137; 11 more
- msp-52 (pseudo): (Nematoda Life Stage, immunohistochemistry) PMID:15975936
- col-7: (adult Ce, in situ reporter) PMID:7671811; (adult Ce, expression assay) PMID:2983191
- gvd-1: (Nematoda Life Stage, in situ reporter) PMID:37310364
- atln-1: (Nematoda Life Stage, in situ reporter) PMID:30718476
- cfim-2: (larva Ce, in situ reporter) PMID:15338614; (adult Ce, in situ reporter) PMID:15338614
- epg-7: (adult Ce, in situ reporter) PMID:23530068; (embryo Ce, in situ reporter) PMID:23530068; 2 more
- msp-72: (Nematoda Life Stage, immunohistochemistry) PMID:15975936
- nop-1 (Pseudocleavage protein nop-1): (Nematoda Life Stage, immunohistochemistry) PMID:22918944; (enclosing embryo Ce, in situ reporter) PMID:11997343; 2 more
- air-1: (Nematoda Life Stage, immunohistochemistry) PMID:9778499; (Nematoda Life Stage, expression assay) PMID:30801250; 5 more
- odr-4: (Nematoda Life Stage, in situ reporter) PMID:24603482; (Nematoda Life Stage, in situ reporter) PMID:9590179; 3 more
- rmh-1: (Nematoda Life Stage, in situ reporter) PMID:27011106
- rsp-2 (putative splicing factor, arginine/serine-rich 2): (embryo Ce, in situ reporter) PMID:10906451; (Nematoda Life Stage, in situ reporter) PMID:10906451; 1 more
- cut-1: (dauer larva Ce, RT-PCR) PMID:15936343; (dauer larva Ce, in situ reporter) PMID:1864469; 2 more
- ilys-3: (Nematoda Life Stage, expression assay) PMID:27525822
- dpy-26: (Nematoda Life Stage, immunohistochemistry) PMID:22025633; (all stages Ce, immunohistochemistry) PMID:8939869; 2 more
- scrm-3: (larva Ce, in situ reporter) PMID:17612406; (larva Ce, in situ reporter) PMID:15338614; 4 more
- cogc-1: (adult Ce, RNA in situ) PMID:16854972
- cebp-2: (adult Ce, in situ reporter) PMID:17244357; (L2 larva Ce, in situ reporter) PMID:17244357; 7 more
- sdf-9: (Nematoda Life Stage, in situ reporter) PMID:12783794; (L4 larva Ce, in situ reporter) PMID:12783794; 7 more
- serp-1.1: (larva Ce, in situ reporter) PMID:15338614; (adult Ce, in situ reporter) PMID:15338614
- sumv-1: (Nematoda Life Stage, in situ reporter) PMID:24882710; (all stages Ce, in situ reporter) PMID:24882710
- perm-4: (Nematoda Life Stage, in situ reporter) PMID:30120927; (embryo Ce, in situ reporter) PMID:30120927
- cdc-7 (non-specific serine/threonine protein kinase): (Nematoda Life Stage, in situ reporter) PMID:27543292
- unc-115: (Nematoda Life Stage, in situ reporter) PMID:11182085; (Nematoda Life Stage, in situ reporter) PMID:9728919; 3 more
- arx-2: (Nematoda Life Stage, in situ reporter) PMID:22901814; (embryo Ce, in situ reporter) PMID:22901814; 4 more
- sma-3: (embryo Ce, in situ reporter) PMID:12397107; (adult Ce, in situ reporter) PMID:12397107; 9 more
- ipgm-1: (L2 larva Ce, in situ reporter) PMID:15234973; (L1 larva Ce, in situ reporter) PMID:15234973; 3 more
- C39F7.1: (larva Ce, in situ reporter) PMID:15338614; (adult Ce, in situ reporter) PMID:15338614
- zim-3: (Nematoda Life Stage, immunohistochemistry) PMID:17141157
- nsy-1: (adult Ce, in situ reporter) PMID:15338614; (Nematoda Life Stage, in situ reporter) PMID:15625192; 2 more
- uig-1: (adult Ce, in situ reporter) PMID:15338614; (Nematoda Life Stage, in situ reporter) PMID:16055082; 1 more
- K08E7.8: (larva Ce, in situ reporter) PMID:15338614; (adult Ce, in situ reporter) PMID:15338614
- kel-1: (2-fold embryo Ce, immunohistochemistry) PMID:10421842; (fully-elongated embryo Ce, immunohistochemistry) PMID:10421842; 3 more
- let-23: (L1 larva Ce, in situ reporter) PMID:21673654; (L2 larva Ce, immunohistochemistry) PMID:10359617; 12 more
- mec-3: (L2 larva Ce, in situ reporter) PMID:17244357; (Nematoda Life Stage, in situ reporter) PMID:22901814; 6 more
- ppm-1.D: (Nematoda Life Stage, in situ reporter) PMID:35171669
- gale-1: (adult Ce, in situ reporter) PMID:15338614; (larva Ce, in situ reporter) PMID:15338614
- add-1: (larva Ce, in situ reporter) PMID:15338614; (adult Ce, in situ reporter) PMID:15338614; 2 more
- rpl-28: (larva Ce, in situ reporter) PMID:15338614; (adult Ce, in situ reporter) PMID:15338614
- mlck-1: (Nematoda Life Stage, expression assay) PMID:30088798
- cdf-1: (Nematoda Life Stage, in situ reporter) PMID:23717214; (Nematoda Life Stage, in situ reporter) PMID:12015965
- nhr-260: (adult Ce, in situ reporter) PMID:17244357; (L4 larva Ce, in situ reporter) PMID:17244357; 4 more
- timm-23 (Mitochondrial import inner membrane translocase subunit TIM23): (larva Ce, in situ reporter) PMID:15338614; (adult Ce, in situ reporter) PMID:15338614
- dcn-1 (Defective in cullin neddylation protein 1): (Nematoda Life Stage, immunohistochemistry) PMID:15988528
- mes-1: (embryo Ce, northern) PMID:11003841; (blastula embryo Ce, immunohistochemistry) PMID:11003841; 3 more
- str-111: (larva Ce, in situ reporter) PMID:15338614; (adult Ce, in situ reporter) PMID:15338614
- mir-264: (adult Ce, RT-PCR) PMID:23599497; (L1 larva Ce, RT-PCR) PMID:23599497; 4 more
- pen-2: (L2 larva Ce, in situ reporter) PMID:12110170; (gastrulating embryo Ce, in situ reporter) PMID:12110170; 8 more
- mir-71: (L2 larva Ce, in situ reporter) PMID:18981266; (L2 larva Ce, in situ reporter) PMID:22482727; 19 more
- sqst-1: (embryo Ce, immunohistochemistry) PMID:23619095; (embryo Ce, in situ reporter) PMID:25419848; 10 more
- mfsd-10 (Major facilitator superfamily (MFS) profile domain-containing protein): (adult Ce, in situ reporter) PMID:15338614; (larva Ce, in situ reporter) PMID:15338614
- ubql-1: (adult Ce, in situ reporter) PMID:15338614; (larva Ce, in situ reporter) PMID:15338614
- nep-6: (Nematoda Life Stage, in situ reporter) PMID:16049479
- act-1 (Actin-1): (L3 larva Ce, in situ reporter) PMID:20215469; (L3 larva Ce, RT-PCR) PMID:14622138; 11 more
- tth-1: (2-cell embryo Ce, immunohistochemistry) PMID:15269284; (4-cell embryo Ce, immunohistochemistry) PMID:15269284; 5 more
- ncbp-2: (Nematoda Life Stage, in situ reporter) PMID:23444359
- alg-4: (Nematoda Life Stage, expression assay) PMID:36790166
- ceh-1: (L4 larva Ce, in situ reporter) PMID:17244357; (adult Ce, in situ reporter) PMID:17244357; 3 more
- nfki-1: (Nematoda Life Stage, in situ reporter) PMID:32999373
- ins-2: (L3 larva Ce, in situ reporter) PMID:11274053; (fully-elongated embryo Ce, in situ reporter) PMID:11274053; 4 more
- bub-1: (Nematoda Life Stage, in situ reporter) PMID:22901814; (fully-elongated embryo Ce, in situ reporter) PMID:19526056; 9 more
- dpy-2: (adult Ce, in situ reporter) PMID:16458514; (L4 larva Ce, in situ reporter) PMID:16458514; 2 more
- nlp-36: (adult Ce, in situ reporter) PMID:20967231
- tni-3: (L1 larva Ce, in situ reporter) PMID:15743415; (adult Ce, RNA in situ) PMID:14747334; 11 more
- sdz-4: (blastula embryo Ce, in situ reporter) PMID:15581881
- nlp-31: (embryo Ce, in situ reporter) PMID:11717458
- mig-14: (2-fold embryo Ce, in situ reporter) PMID:18160346; (Nematoda Life Stage, in situ reporter) PMID:29673481; 15 more
- F47G4.5: (Nematoda Life Stage, in situ reporter) PMID:26714646
- pabp-2: (adult Ce, in situ reporter) PMID:15338614; (larva Ce, in situ reporter) PMID:15338614
- dog-1: (adult Ce, in situ reporter) PMID:15338614; (larva Ce, in situ reporter) PMID:15338614
- ran-1: (Nematoda Life Stage, immunohistochemistry) PMID:11909538
- anoh-1: (Nematoda Life Stage, in situ reporter) PMID:26061275
- pgph-3: (larva Ce, in situ reporter) PMID:15338614; (adult Ce, in situ reporter) PMID:15338614
- hlh-10 (Helix-loop-helix protein 10): (adult Ce, RT-PCR) PMID:11691930; (L4 larva Ce, RT-PCR) PMID:11691930; 2 more
- slt-1: (fully-elongated embryo Ce, in situ reporter) PMID:11604136; (1.5-fold embryo Ce, in situ reporter) PMID:11604136; 6 more
- mxl-2: (embryo Ce, in situ reporter) PMID:17826759; (Nematoda Life Stage, in situ reporter) PMID:27001890; 6 more
- pab-1: (Nematoda Life Stage, in situ reporter) PMID:18692039
- pfd-1 (putative prefoldin subunit 1): (Nematoda Life Stage, in situ reporter) PMID:21611156; (Nematoda Life Stage, in situ reporter) PMID:18062952; 4 more
- ZK1127.5: (larva Ce, in situ reporter) PMID:15338614
- ceh-17: (fully-elongated embryo Ce, immunohistochemistry) PMID:10887091; (postembryonic Ce, immunohistochemistry) PMID:10887091; 10 more
- arf-5: (gastrulating embryo Ce, in situ reporter) PMID:15576487; (L4 larva Ce, in situ reporter) PMID:15576487; 7 more
- pept-1: (Nematoda Life Stage, in situ reporter) PMID:12939266; (all stages Ce, RT-PCR) PMID:9601088; 1 more
- paqr-2: (L1 larva Ce, in situ reporter) PMID:21712952; (adult Ce, in situ reporter) PMID:15338614; 8 more
- eak-7: (L1 larva Ce, in situ reporter) PMID:20620993; (larva Ce, in situ reporter) PMID:15338614; 7 more
- pccb-1: (adult Ce, in situ reporter) PMID:11997343; (L3 larva Ce, in situ reporter) PMID:11997343; 4 more
- srx-108: (larva Ce, in situ reporter) PMID:15338614; (adult Ce, in situ reporter) PMID:15338614
- hpo-30: (Nematoda Life Stage, in situ reporter) PMID:30694177; (Nematoda Life Stage, in situ reporter) PMID:26394140; 2 more
- str-112: (L2 larva Ce, in situ reporter) PMID:11997343; (adult Ce, in situ reporter) PMID:11997343; 3 more
- ceh-74: (adult Ce, in situ reporter) PMID:15338614; (adult Ce, in situ reporter) PMID:17244357; 6 more
- efl-2: (L1 larva Ce, in situ reporter) PMID:17244357; (L3 larva Ce, in situ reporter) PMID:17244357; 4 more
- W02H5.8: (larva Ce, in situ reporter) PMID:15338614; (adult Ce, in situ reporter) PMID:15338614
- R11.3: (adult Ce, in situ reporter) PMID:15338614; (larva Ce, in situ reporter) PMID:15338614
- nas-30: (larva Ce, in situ reporter) PMID:15338614; (adult Ce, in situ reporter) PMID:15338614
- aph-2: (embryo Ce, immunohistochemistry) PMID:10804188; (Nematoda Life Stage, immunohistochemistry) PMID:10804188; 1 more
- slc-25A37: (larva Ce, in situ reporter) PMID:15338614; (adult Ce, in situ reporter) PMID:15338614
- sao-1: (Nematoda Life Stage, in situ reporter) PMID:19528325
- fat-3: (L3 larva Ce, in situ reporter) PMID:12618397; (3-fold embryo Ce, in situ reporter) PMID:12618397; 8 more
- srh-220: (L1 larva Ce, in situ reporter) PMID:11997343; (embryo Ce, in situ reporter) PMID:11997343; 2 more
- ham-3: (fully-elongated embryo Ce, in situ reporter) PMID:23457234; (gastrulating embryo Ce, in situ reporter) PMID:23457234; 9 more
- otub-3: (adult Ce, in situ reporter) PMID:15338614; (larva Ce, in situ reporter) PMID:15338614
- snr-1: (embryo Ce, immunohistochemistry) PMID:12225665; (L1 larva Ce, in situ reporter) PMID:16254074; 10 more
- acr-12: (L1 larva Ce, in situ reporter) PMID:15723795; (Nematoda Life Stage, in situ reporter) PMID:30039797; 1 more
- unc-7 (Innexin;Innexin unc-7): (L3 larva Ce, in situ reporter) PMID:19432959; (Nematoda Life Stage, immunohistochemistry) PMID:19432959; 10 more
- egrh-1: (Nematoda Life Stage, immunohistochemistry) PMID:20736289
- F49C12.11 (Translation machinery-associated protein 7 homolog): (larva Ce, in situ reporter) PMID:15338614
- ins-31: (Nematoda Life Stage, in situ reporter) PMID:27732864
- T23G5.2: (adult Ce, in situ reporter) PMID:15338614; (larva Ce, in situ reporter) PMID:15338614
- pepm-1: (adult Ce, in situ reporter) PMID:14516686; (adult Ce, in situ reporter) PMID:11997343
- sel-15: (larva Ce, in situ reporter) PMID:15338614; (embryo Ce, in situ reporter) PMID:15338614; 1 more
- mau-2: (adult Ce, northern) PMID:15539489; (L4 larva Ce, northern) PMID:15539489; 10 more
- syp-2: (Nematoda Life Stage, in situ reporter) PMID:22901814; (Nematoda Life Stage, immunohistochemistry) PMID:12967565
- plx-2: (embryo Ce, in situ reporter) PMID:15030761; (L2 larva Ce, in situ reporter) PMID:15030761; 5 more
- unc-45: (fully-elongated embryo Ce, in situ reporter) PMID:10098931; (Nematoda Life Stage, immunohistochemistry) PMID:10648570; 7 more
- ceh-40: (embryo Ce, in situ reporter) PMID:26024448
- R08D7.5: (L3 larva Ce, in situ reporter) PMID:7581455; (adult Ce, in situ reporter) PMID:7581455; 2 more
- rer-1: (larva Ce, in situ reporter) PMID:15338614; (adult Ce, in situ reporter) PMID:15338614
- F08G12.1: (larva Ce, in situ reporter) PMID:17612406; (larva Ce, in situ reporter) PMID:15338614; 2 more
- pud-1.1: (Nematoda Life Stage, in situ reporter) PMID:23799143; (fully-elongated embryo Ce, in situ reporter) PMID:23799143; 3 more
- mel-32 (Serine hydroxymethyltransferase): (adult Ce, in situ reporter) PMID:15338614; (larva Ce, in situ reporter) PMID:15338614
- fsn-1: (Nematoda Life Stage, immunohistochemistry) PMID:15208641; (Nematoda Life Stage, in situ reporter) PMID:16049479
- mir-254: (L4 larva Ce, RT-PCR) PMID:23599497; (adult Ce, RT-PCR) PMID:23599497; 4 more
- nfi-1: (Nematoda Life Stage, RNA in situ) PMID:16242019; (embryo Ce, RNA in situ) PMID:16242019; 2 more
- pgm-2: (Nematoda Life Stage, in situ reporter) PMID:21611156
- stn-2: (Nematoda Life Stage, in situ reporter) PMID:18791240
- rod-1 (Kinetochore-associated protein rod-1): (Nematoda Life Stage, in situ reporter) PMID:30415699
- nas-37: (larva Ce, in situ reporter) PMID:15338614; (L3 larva Ce, in situ reporter) PMID:15539494; 15 more
- C23H4.6: (adult Ce, in situ reporter) PMID:15338614; (larva Ce, in situ reporter) PMID:15338614
- figo-1 (SAC domain-containing protein): (Nematoda Life Stage, in situ reporter) PMID:16049479
- eat-5: (postembryonic Ce, in situ reporter) PMID:8707836; (Nematoda Life Stage, in situ reporter) PMID:16049479
- tep-1: (adult Ce, in situ reporter) PMID:15338614; (larva Ce, in situ reporter) PMID:15338614
- dhs-21: (L3 larva Ce, in situ reporter) PMID:21477590; (L3 larva Ce, in situ reporter) PMID:11997343; 11 more
- unc-8: (fully-elongated embryo Ce, in situ reporter) PMID:9010209; (3-fold embryo Ce, in situ reporter) PMID:9010209; 3 more
- crtc-1: (Nematoda Life Stage, in situ reporter) PMID:21331044
- sup-35: (L3 larva Ce, in situ reporter) PMID:17244357; (L3 larva Ce, in situ reporter) PMID:19521497; 14 more
- egl-3: (Nematoda Life Stage, immunohistochemistry) PMID:12657671; (Nematoda Life Stage, in situ reporter) PMID:16049479; 4 more
- rfl-1: (L1 larva Ce, in situ reporter) PMID:19528325; (Nematoda Life Stage, in situ reporter) PMID:19528325; 6 more
- gtf-2H1: (Nematoda Life Stage, expression assay) PMID:34824371
- kel-8: (Nematoda Life Stage, in situ reporter) PMID:16394099
- sgcb-1: (L2 larva Ce, in situ reporter) PMID:17848203; (fully-elongated embryo Ce, in situ reporter) PMID:17848203; 5 more
- vha-15: (adult Ce, in situ reporter) PMID:15338614; (larva Ce, in situ reporter) PMID:15338614
- msp-57: (Nematoda Life Stage, immunohistochemistry) PMID:15975936
- nrfl-1: (larva Ce, in situ reporter) PMID:15338614; (Nematoda Life Stage, immunohistochemistry) PMID:22916205; 3 more
- atf-6 (Transcription factor atf-6 homolog): (L1 larva Ce, in situ reporter) PMID:17244357; (L4 larva Ce, in situ reporter) PMID:17244357; 4 more
- odr-1: (postembryonic Ce, in situ reporter) PMID:9096403; (Nematoda Life Stage, expression assay) PMID:33646120
- let-805: (embryo Ce, immunohistochemistry) PMID:10444073; (enclosing embryo Ce, immunohistochemistry) PMID:10444073; 3 more
- mxl-1: (L3 larva Ce, in situ reporter) PMID:9764821; (L2 larva Ce, in situ reporter) PMID:9764821; 2 more
- ZK829.7: (adult Ce, in situ reporter) PMID:15338614; (larva Ce, in situ reporter) PMID:15338614
- med-2: (adult Ce, RNA in situ) PMID:16979152; (Nematoda Life Stage, in situ reporter) PMID:22901814; 2 more
- rege-1: (adult Ce, in situ reporter) PMID:15338614; (larva Ce, in situ reporter) PMID:15338614
- hbl-1: (fully-elongated embryo Ce, in situ reporter) PMID:17244357; (1.5-fold embryo Ce, in situ reporter) PMID:9917360; 24 more
- nduf-7: (adult Ce, in situ reporter) PMID:15338614; (larva Ce, in situ reporter) PMID:15338614
- Y116A8C.33: (L4 larva Ce, in situ reporter) PMID:11997343; (L3 larva Ce, in situ reporter) PMID:11997343; 3 more
- T04A6.2: (adult Ce, in situ reporter) PMID:15338614
- fkb-7: (all stages Ce, RT-PCR) PMID:22683625
- mafr-1 (Repressor of RNA polymerase III transcription MAF1): (adult Ce, RT-PCR) PMID:25497095; (embryo Ce, RT-PCR) PMID:25497095; 1 more
- tdp-1: (larva Ce, in situ reporter) PMID:22232551; (adult Ce, in situ reporter) PMID:22232551; 3 more
- dhhc-6: (adult Ce, in situ reporter) PMID:15338614; (larva Ce, in situ reporter) PMID:15338614
- trpa-1: (adult Ce, in situ reporter) PMID:15338614; (Nematoda Life Stage, in situ reporter) PMID:17450139; 1 more
- grl-1: (adult Ce, in situ reporter) PMID:15338614; (larva Ce, in situ reporter) PMID:15338614
- asic-1: (Nematoda Life Stage, in situ reporter) PMID:19037257
- plk-1: (Nematoda Life Stage, immunohistochemistry) PMID:22018921; (embryo Ce, immunohistochemistry) PMID:10660671; 10 more
- srx-113: (adult Ce, in situ reporter) PMID:15338614; (larva Ce, in situ reporter) PMID:15338614
- apb-1: (larva Ce, in situ reporter) PMID:15338614; (adult Ce, in situ reporter) PMID:15338614
- sre-51: (L1 larva Ce, in situ reporter) PMID:11997343; (L3 larva Ce, in situ reporter) PMID:11997343; 4 more
- ddx-52: (Nematoda Life Stage, in situ reporter) PMID:33157031
- moc-1: (larva Ce, in situ reporter) PMID:15338614; (adult Ce, in situ reporter) PMID:15338614
- fzo-1: (larva Ce, in situ reporter) PMID:15338614; (adult Ce, in situ reporter) PMID:15338614
- aak-2: (larva Ce, in situ reporter) PMID:15338614; (Nematoda Life Stage, in situ reporter) PMID:18408008; 3 more
- grd-1 (Ground-like domain-containing protein): (adult Ce, in situ reporter) PMID:10523520; (L2 larva Ce, in situ reporter) PMID:10523520; 3 more

Structure: C. elegans anatomical entity
An anatomical entity of the nematode Caenorhabditis elegans.
Identifier: WBbt:0000100
Child terms with annotated genes: Cell (4923); Functional system (5725); Anatomy (5205); Nucleus (8)
